# Migratory langerhans cell, Skin

Organism: Homo sapiens
Source: CellMarker 2.0
Tissue: Skin
Condition: normal

Marker genes (10):
- IDO1 (indoleamine 2,3-dioxygenase 1): experiment (PMID 34508661)
- CD40 (CD40 molecule): experiment (PMID 34508661)
- IL7R (interleukin 7 receptor): experiment (PMID 34508661)
- CLPTM1 (CLPTM1 regulator of GABA type A receptor forward trafficking): experiment (PMID 34508661)
- CD83 (CD83 molecule): experiment (PMID 34508661)
- BIRC3 (baculoviral IAP repeat containing 3): experiment (PMID 34508661)
- IRF4 (interferon regulatory factor 4): experiment (PMID 34508661)
- NUB1 (negative regulator of ubiquitin like proteins 1): experiment (PMID 34508661)
- CCL22 (C-C motif chemokine ligand 22): experiment (PMID 34508661)
- CCR7 (C-C motif chemokine receptor 7): experiment (PMID 34508661)

Papers: Distinct human Langerhans cell subsets orchestrate reciprocal functions and require different developmental regulation. Immunity 2021 (PMID 34508661)
